Organism: Homo sapiens
Source: miEAA, miRWalk GO mature

microRNAs (47):
- hsa-miR-186-5p
- hsa-miR-378a-5p
- hsa-miR-93-3p
- hsa-miR-92a-3p
- hsa-miR-345-5p
- hsa-miR-193b-3p
- hsa-miR-222-3p
- hsa-miR-25-3p
- hsa-miR-1226-5p
- hsa-miR-32-5p
- hsa-miR-26b-5p
- hsa-miR-106b-5p
- hsa-miR-103a-3p
- hsa-miR-181b-5p
- hsa-miR-155-5p
- hsa-miR-331-3p
- hsa-miR-615-3p
- hsa-miR-23a-3p
- hsa-miR-215-5p
- hsa-miR-375-3p
- hsa-miR-100-5p
- hsa-miR-16-5p
- hsa-miR-1-3p
- hsa-miR-17-5p
- hsa-miR-7-5p
- hsa-let-7e-5p
- hsa-miR-19b-3p
- hsa-miR-125b-5p
- hsa-miR-34a-5p
- hsa-miR-26a-5p
- hsa-miR-30c-5p
- hsa-miR-19a-3p
- hsa-miR-18a-3p
- hsa-miR-124-3p
- hsa-miR-93-5p
- hsa-let-7a-5p
- hsa-miR-1296-5p
- hsa-miR-484
- hsa-miR-10a-5p
- hsa-miR-760
- hsa-miR-181a-5p
- hsa-let-7b-5p
- hsa-miR-192-5p
- hsa-miR-183-5p
- hsa-miR-320a-3p
- hsa-miR-149-5p
- hsa-let-7f-5p

microRNA set: GO0005671 ada2 gcn5 ada3 transcription activator complex
